Organism: Homo sapiens
Source: Enrichr library Jensen COMPARTMENTS
Set type: proteins located in a subcellular compartment
Resource: http://compartments.jensenlab.org/

Genes (63):
- ACTN1 (actinin alpha 1)
- AHNAK (AHNAK nucleoprotein)
- AKAP6 (A-kinase anchoring protein 6)
- ANK2 (ankyrin 2)
- ANK3 (ankyrin 3)
- ANKRD23 (ankyrin repeat domain 23)
- ATP1A1 (ATPase Na+/K+ transporting subunit alpha 1)
- ATP1A2 (ATPase Na+/K+ transporting subunit alpha 2)
- ATP1B1 (ATPase Na+/K+ transporting subunit beta 1)
- BAIAP2L2 (BAR/IMD domain containing adaptor protein 2 like 2)
- CAMK2D (calcium/calmodulin dependent protein kinase II delta)
- CAV3 (caveolin 3)
- CDH2 (cadherin 2)
- CTNNA1 (catenin alpha 1)
- CTNNA3 (catenin alpha 3)
- CTNNB1 (catenin beta 1)
- CXADR (CXADR cell adhesion molecule)
- DES (desmin)
- DLG1 (discs large MAGUK scaffold protein 1)
- DSC2 (desmocollin 2)
- DSG2 (desmoglein 2)
- DSP (desmoplakin)
- FGF13 (fibroblast growth factor 13)
- FGFRL1 (fibroblast growth factor receptor like 1)
- FHOD1 (formin homology 2 domain containing 1)
- FLOT1 (flotillin 1)
- FLOT2 (flotillin 2)
- GJA1 (gap junction protein alpha 1)
- GJA5 (gap junction protein alpha 5)
- GJC1 (gap junction protein gamma 1)
- HAMP (hepcidin antimicrobial peptide)
- ITGB1 (integrin subunit beta 1)
- JAM3 (junctional adhesion molecule 3)
- JUP (junction plakoglobin)
- KCNA5 (potassium voltage-gated channel subfamily A member 5)
- KCNJ11 (potassium inwardly rectifying channel subfamily J member 11)
- KCNJ2 (potassium inwardly rectifying channel subfamily J member 2)
- MYH1 (myosin heavy chain 1)
- NECTIN1 (nectin cell adhesion molecule 1)
- NECTIN2 (nectin cell adhesion molecule 2)
- NECTIN3 (nectin cell adhesion molecule 3)
- NRAP (nebulin related anchoring protein)
- OBSL1 (obscurin like cytoskeletal adaptor 1)
- OPALIN (oligodendrocytic myelin paranodal and inner loop protein)
- PAK1 (p21 (RAC1) activated kinase 1)
- PCDH9 (protocadherin 9)
- PGM5 (phosphoglucomutase 5)
- PKP2 (plakophilin 2)
- RANGRF (RAN guanine nucleotide release factor)
- RAP2B (RAP2B, member of RAS oncogene family)
- RAP2C (RAP2C, member of RAS oncogene family)
- SCN1B (sodium voltage-gated channel beta subunit 1)
- SCN4B (sodium voltage-gated channel beta subunit 4)
- SCN5A (sodium voltage-gated channel alpha subunit 5)
- SCRIB (scribble planar cell polarity protein)
- SLC8A1 (solute carrier family 8 member A1)
- SLC9A1 (solute carrier family 9 member A1)
- TIAM1 (TIAM Rac1 associated GEF 1)
- TJP1 (tight junction protein 1)
- TMEM65 (transmembrane protein 65)
- VAMP5 (vesicle associated membrane protein 5)
- VCL (vinculin)
- YWHAH (tyrosine 3-monooxygenase/tryptophan 5-monooxygenase activation protein eta)

Gene list: cell-cell contact zone
